yolk sac blood vessel
Mus musculus, Alliance of Genome Resources curated wild-type expression

Identifier: EMAPA:31866
Parent terms: part of yolk sac
Aspect: anatomical structure

Genes expressed here (53):
- Acta2 (actin alpha 2, smooth muscle, aorta): (TS17, immunohistochemistry) PMID:24879059; (TS17, immunohistochemistry) PMID:37470182; 5 more
- Anxa2 (annexin A2): (TS13, RNA in situ) PMID:26182056
- Anxa6 (annexin A6): (TS13, RNA in situ) PMID:26182056
- Asb4 (ankyrin repeat and SOCS box-containing 4): (TS15, RNA in situ) PMID:17636018
- Bcas3 (BCAS3 microtubule associated cell migration factor): (TS15, immunohistochemistry) PMID:29618843
- Bmper (BMP-binding endothelial regulator): (TS15, RNA in situ) PMID:12897139; (TS17, RNA in situ) PMID:12897139
- Ccl11 (C-C motif chemokine ligand 11): (TS17, RNA in situ) PMID:9365121
- Cd34 (CD34 antigen): (TS14, immunohistochemistry) PMID:9310481; (TS14, immunohistochemistry) PMID:7528578; 1 more
- Cdh5 (cadherin 5): (TS20, immunohistochemistry) PMID:31519886; (TS18, immunohistochemistry) PMID:26418893; 4 more
- Chd7 (chromodomain helicase DNA binding protein 7): (TS13, RNA in situ) PMID:16207732
- Col3a1 (collagen, type III, alpha 1): (TS13, RNA in situ) PMID:8785585
- Ctbp2 (C-terminal binding protein 2): (TS17, knock-in reporter) PMID:12101226
- Dll4 (delta like canonical Notch ligand 4): (TS15, RNA in situ) PMID:11798067
- Efnb2 (ephrin B2): (TS15, RNA in situ) PMID:11062473; (TS13, RNA in situ) PMID:11062473
- Egfl7 (EGF-like domain 7): (TS15, knock-in reporter) PMID:9986727
- Elf4 (E74 like ETS transcription factor 4): (TS15, immunohistochemistry) PMID:21350194
- Emcn (endomucin): (TS13, immunohistochemistry) PMID:26396195
- Ephb1 (Eph receptor B1): (TS15, immunohistochemistry) PMID:23649798
- Ephb4 (Eph receptor B4): (TS15, knock-in reporter) PMID:10518221
- Ets1 (Ets proto-oncogene 1, transcription factor): (TS14, RNA in situ) PMID:8179996
- Fcer1g (Fc receptor, IgE, high affinity I, gamma polypeptide): (TS13, immunohistochemistry) PMID:41562864
- Flt1 (FMS-like tyrosine kinase 1): (TS13, knock-in reporter) PMID:7596436
- Flt4 (FMS-like tyrosine kinase 4): (TS14, knock-in reporter) PMID:9794766
- Fn1 (fibronectin 1): (TS13, immunohistochemistry) PMID:23658024; (TS21, immunohistochemistry) PMID:7526952
- Gkn2 (gastrokine 2): (TS21, immunohistochemistry) PMID:25290738
- Gprc5b (G protein-coupled receptor, family C, group 5, member B): (TS23, immunohistochemistry) PMID:17652913; (TS21, immunohistochemistry) PMID:17652913; 1 more
- Itga2b (integrin alpha 2b): (TS13, immunohistochemistry) PMID:18498633
- Itga4 (integrin alpha 4): (TS21, immunohistochemistry) PMID:7526952
- Kdr (kinase insert domain protein receptor): (TS13, knock-in reporter) PMID:16829511; (TS13, RNA in situ) PMID:11062473; 9 more
- Kit (Kit proto-oncogene receptor tyrosine kinase): (TS17, immunohistochemistry) PMID:27389484; (TS15, immunohistochemistry) PMID:27389484; 1 more
- Ly76 (lymphocyte antigen 76): (TS15, immunohistochemistry) PMID:39094818; (TS15, immunohistochemistry) PMID:10490101
- Mecom (MDS1 and EVI1 complex locus): (TS17, knock-in reporter) PMID:36104564
- Mir126a (microRNA 126a): (TS15, RNA in situ) PMID:22187428
- Mtus1 (mitochondrial tumor suppressor 1): (TS19, RNA in situ) PMID:24288149; (TS20, RNA in situ) PMID:24288149
- Neurl3 (neuralized E3 ubiquitin protein ligase 3): (TS16, knock-in reporter) PMID:37230320
- Notch4 (notch 4): (TS15, RNA in situ) PMID:9189758
- Nrp1 (neuropilin 1): (TS15, immunohistochemistry) PMID:23649798
- Pecam1 (platelet/endothelial cell adhesion molecule 1): (TS16, immunohistochemistry) PMID:37047400; (TS13, RNA in situ) PMID:19272373; 45 more
- Pim1 (Pim1, proto-oncogene, serine/threonine kinase): (TS16, RNA in situ) PMID:10713710
- Prdm6 (PR domain containing 6): (TS15, RNA in situ) PMID:17662997; (TS13, RNA in situ) PMID:17662997
- Procr (protein C receptor, endothelial): (TS17, knock-in reporter) PMID:35587592
- Rara (retinoic acid receptor, alpha): (TS23, immunohistochemistry) PMID:17652913; (TS25, immunohistochemistry) PMID:17652913; 1 more
- Rasip1 (Ras interacting protein 1): (TS13, RNA in situ) PMID:19272373
- Runx1 (runt related transcription factor 1): (TS15, immunohistochemistry) PMID:26418893; (TS15, immunohistochemistry) PMID:27802172; 2 more
- Runx2 (runt related transcription factor 2): (TS15, immunohistochemistry) PMID:27802172
- Runx3 (runt related transcription factor 3): (TS15, immunohistochemistry) PMID:27802172
- Scarf1 (scavenger receptor class F, member 1): (TS13, immunohistochemistry) PMID:41562864
- Snrk (SNF related kinase): (TS20, RNA in situ) PMID:12234663
- Sox17 (SRY (sex determining region Y)-box 17): (TS17, immunohistochemistry) PMID:32499402; (TS15, immunohistochemistry) PMID:26418893
- Sox18 (SRY (sex determining region Y)-box 18): (TS13, RNA in situ) PMID:10742113
- Sox7 (SRY (sex determining region Y)-box 7): (TS15, immunohistochemistry) PMID:27802172
- Thbd (thrombomodulin): (TS13, knock-in reporter) PMID:8681807; (TS17, immunohistochemistry) PMID:12195698; 2 more
- Tmem14c (transmembrane protein 14C): (TS17, knock-in reporter) PMID:25157825
